GO0018026 peptidyl lysine monomethylation
Homo sapiens, miEAA, miRWalk GO mature

microRNAs (24):
- hsa-let-7a-5p
- hsa-miR-1-3p
- hsa-miR-10b-5p
- hsa-miR-125b-5p
- hsa-miR-127-3p
- hsa-miR-128-3p
- hsa-miR-130b-3p
- hsa-miR-151a-3p
- hsa-miR-186-5p
- hsa-miR-193b-3p
- hsa-miR-19b-3p
- hsa-miR-26b-5p
- hsa-miR-27a-3p
- hsa-miR-28-5p
- hsa-miR-30e-5p
- hsa-miR-32-5p
- hsa-miR-320a-3p
- hsa-miR-34a-5p
- hsa-miR-375-3p
- hsa-miR-484
- hsa-miR-502-5p
- hsa-miR-590-3p
- hsa-miR-615-3p
- hsa-miR-7-5p
